superficial stratum of THyB-P
Mus musculus, Enrichr library Allen Brain Atlas

Set type: genes expressed above or below the brain average in a brain structure
Resource: http://www.brain-map.org/

Up-regulated or higher (301):
Tgm6 Gfpt2 Kdm4b Vma22 Ints9 Slc25a35 Rfx6 G3bp1 Sncaip Emg1 Rasgrp3 Tm9sf4 Tnxb Me2 Il1f10 Cd3g Parvg Gpx6 Akr1b10 Lmbr1l Mpo Bik Tyk2 Pacrgl Yipf7
Cav1 Egf Peli2 Tnk1 Panx3 Acoxl Tmprss11d Nudcd2 Osbpl2 CYP3A5 Apoc4 Slc5a2 Accs Cdc42ep5 Plcd1 Arpc1b Htr6 Gpr4 F3 Hsd3b1 Aldh2 Unc119 Il6ra Piwil4 Il17rb
Slc6a20b Slc25a21 Ghrhr Vtn Dnase2a Nhlh2 Tigd2 Actl7b Foxj3 Cd79a Emp3 Slamf9 LGALS9B Atg7 Alkbh3 Tex28 Msrb2 Hemgn Arsk Nr1h3 Hadh Reep3 C8ORF33 Kif18b Rps13
Mogat2 Hao1 Krt14 Hoxd10 Ggt1 Mcm2 Kera Psmg2 Pts Fars2 Nipsnap3a Ptpn22 Ung Fcrl5 Crip3 C21ORF62 Tmem97 Lsm2 Maob Bex4 Pold2 Rpl12 Crabp2 Nup155 Syt6
Snx11 Sardh Plekho2 PIH1D3 Myh7 Mettl21a Sytl4 Ifit1bl2 Mad2l1 Nif3l1 Chrm5 Amdhd2 Hars2 Dynlt4 Tmem176a Mkrn1 Med27 Aldh18a1 Pdia5 Edar Ddx5 Isl2 Ephx1 Adh7 Degs2
Tmem165 UGT2B28 Usp16 Grhl1 Dpm3 Aimp2 Foxred2 Rbm11 Tmem161b Hdc ZNF275 Hhat Mthfd2 Tmem38b Khsrp Snx9 Cetn3 Frg1 Cideb Sec31b Mmp3 ZNF658 Smad2 Riok1 Folr2
Eng Pla2g4a Gpr35 Krcc1 Ddx47 Skap1 Tmtc4 Muc13 Il21 Mtmr10 Prps1l1 Slc15a2 Ncstn Ctsk Rsu1 Gnb1l C6ORF211 Tmc6 Npff Rras2 Recql5 Dnai7 Supt7l Arhgap17 Mctp1
Slc5a11 Hus1 Pilra Asb9 Lat Slc17a2 Cd302 Ahnak Asb5 Cxcl13 Clrn3 Adamts15 Bpifa1 Rab38 Ltbp2 Col5a2 Nupr1 Pla1a Gtf2i Tnfrsf11b C4ORF33 Stn1 Il18bp Fgfr4 Sla2
Timm50 Chrdl1 Pou2af1 Emcn Frem2 Efcab7 Gprc6a Ikzf1 Fastkd5 P3h1 Gnat2 Clcc1 Msi1 Adamtsl4 Klkb1 Pcbd1 Srd5a2 Cmklr2 Zfp36 Dapl1 Oma1 Serping1 Mageb16 Wif1 Aldh9a1
Sav1 Arg1 Rfx1 Rps6kb2 Loxl3 Steap3 Gpat2 Fcgr2b Slc18a2 Foxs1 Rnf170 Lypd4 Grin2d Tigd3 Ctsz Cyp39a1 Cripto Acer3 Nmrk1 Tmem53 Ccnb1 Morn3 Shroom1 Spag11b Dennd10
Pax9 C12ORF66 OR7A17 Cyp26a1 Itln1 UGT1A3 Rnf40 C17ORF104 Zdhhc19 Mybpc2 Dock7 Prr5 Esco2 Asb4 Cox16 Rlbp1 Usp50 Wtip Rbpms2 Frem1 Or6s1 Cpn1 Dram2 Sds Pdgfrb
Hfm1 Cul7 Edaradd Itpkc Nadsyn1 Grhpr Plek Stat5b Haus4 Bsx Alox15 Ltf Matn1 Impg1 Fbxo32 Vwa5a Lrrc40 Liph Hck Hook3 Ino80c Rad51ap1 Fmo1 Spata4 Plek2
Dnase1

Down-regulated or lower (300):
Aasdhppt, Aatk, Abcc5, Abcg1, Abtb1, Acsl5, Acta2, Actr1a, Adamts4, Agpat4, Ahcyl1, Akap7, Ankmy2, Ankrd52, Apbb3, App, Por, Arid5b, Arpc5l, Ate1, Atp2b2, Atp5f1d, Atp5mk, Atp5pb, Atp6v1d,
Atxn2, Atxn7, Bak1, Bcas2, Bccip, Bckdhb, Bcl2l1, Bltp1, Brd2, Brms1l, Bscl2, Btbd2, C12ORF55, C1ORF43, C3ORF14, C5ORF34, C6ORF222, C7ORF43, Ca8, Camk2d, Camsap2, Ccdc91, Ccdc92, Ccnt2, Cct3,
Cct5, Cd6, Cdk8, Cdkn2a, Chd8, Ckap5, Clec11a, Clpp, Cltc, Cmas, Cnot7, Cntnap1, Cog4, Commd3, Cops3, Cops5, Cops8, Copz2, Cox4i1, Crebbp, Cttnbp2nl, Cul5, Dctn1, Dctn3, Ddx24,
Dhx36, Dnttip1, Dstyk, Dync1h1, Dync1li2, Dync2h1, Dync2li1, Ednra, Eef1a1, Ehmt2, Eif3h, Elp2, Emp2, Ercc1, Fbxl15, Fbxl2, Fgf2, Fgfr2, Fgfr3, fh, Flvcr2, Fxr1, Gadd45a, Gak, Galr3,
Gng3, Golga1, Gpatch1, Gpr19, Gria3, Grpel2, Gstz1, Hdac2, Herpud1, Hexb, Higd2a, Hnrnpl, Hps1, Ift88, Imp3, Iqcb1, Kansl2, Kars1, Kcnk9, Khnyn, KIAA1279, KIAA1377, Kif26a, Kifc2, Klhdc8a,
Krt12, Krt26, Lamp1, Dld, Leprot, Letm1, Lmo4, Lmtk2, Lrrc36, Luc7l2, Mad1l1, Med20, Mettl1, Mettl3, Mfn2, Mgat2, Mrfap1, Mrpl58, Mrps18a, Mrps26, Mrps7, Mtg1, Mus81, Naxd, Ncapg,
Ncdn, Ndrg4, Ndufa2, Ndufa9, Ndufb7, Ndufv2, Nell1, Net1, Nfe2l1, Ngrn, Nsa2, Nup188, Nup93, Ocln, Ophn1, Ormdl2, Oxsr1, P2ry13, Paf1, Park7, Pcdha12, Pdia6, Pdpk1, Pex16, Pgam1,
Pgap4, Pgk1, Phb2, Phlpp2, Pla2g4e, Plbd2, Plekhm2, Plxnb3, Pnoc, Polb, Popdc3, Pou3f2, Ppp2r5b, Ppp5c, Prdm10, Prpf18, Cap1, Psip1, Psme2, Pspc1, Pstpip2, Ptpn9, Ptprb, Ptprm, Rab12,
Ranbp1, Rasa1, Raver1, Rbfox1, Rev3l, Rflnb, Rhob, Ripor1, Rmi1, Rnf122, Snurf, Rnf6, Rnf7, Robo3, Rpf2, Rpl14, Rtl1, Rtn3, Rufy1, Sat1, Scap, Sdhd, Serbp1, Serinc5, Sez6l2,
Sgcb, Sh2b1, Sik3, Sin3b, Slc22a17, Slc35b1, Slc6a17, Smc3, Snapc4, Sncb, Snrpd1, Snx14, Snx19, Sox10, Sox8, Sparcl1, Spop, Srpk1, St13, Star, Stc1, Rp2, Stk38, Stmn2, Strap,
Surf1, Susd2, Syvn1, Taok1, Terf2ip, Ticam2, Timm44, Tln1, Tmed9, Tmem106b, Tmem108, Tmem35a, Tmem50b, Tmem98, Tmx4, Tnpo2, Tpd52l2, Tprg1l, Trappc3, Trappc8, Trmt61a, Trp73, Tshz1, Tsr2, Ttll1,
Ttll4, Ube2j1, Ube4a, Ube4b, Ubqln4, Unc80, Uxs1, Vapb, Virma, Vkorc1l1, Wdr5b, Wdr7, Rad51, Xrn2, Ywhah, Ywhaq, Ywhaz, Zfp12, Zfp598, Zfp639, ZNF358, ZNF398, ZNF597, ZNF780A, Zwint
